Organism: Homo sapiens
Source: ChEA3 tissue library, osteoblast
Content: genes co-expressed with the factor in samples of this tissue

Co-expressed genes (299):
MZF1, TRIM66, PLXNB2, RSRP1, FAM231D, PKD1, KCTD7, EZH1, SCAND2P, KATNIP, ANKZF1, ZNF117, DNAH1, ERV3-1, SMG1P7, EME2, IDUA, INTS3, GTF2IP20, BTBD19, USP35, TBC1D20, ACAD10, PACS2, ECHDC2,
MAN2B2, TTC14, FLYWCH1, TSC1, CALCOCO1, NDST2, ZNF528, TMEM150A, DYNLT4, RABL2A, SLC38A10, MYL5, MROH1, RP4-800G7.2, ZNF365, DENND6B, KLHL3, MAST3, AP000347.2, NBPF12, ARMH1, GOLGA8N, ZNF875, PTTG1IP, SLC27A1,
THTPA, SLC12A4, LINC01347, SPATA20, LRRC37A3, APOL1, GSAP, TECPR1, AC016582.2, ERN1, ABCC10, SEMA3C, POLR1HASP, NSUN5P1, NBPF11, MAPK8IP3, FADS3, PKD1P6, ZNF862, AP1G2, ZNF767P, ACCS, RHBDF1, EGR2, PKD1P1,
HHIPL1, TMEM63B, RPL32P3, PPIP5K1, SPATA18, UBAP1L, ZNF320, KDM4B, FAP, CCDC191, EVC, FBXL2, TMEM234, IQCN, FLCN, CCDC154, POLN, AJM1, IL16, TTLL3, STAG3L2, NADSYN1, APBB3, PHYKPL, SUPT7L,
MRNIP, ZNF514, NPIPA1, PABPC1L, HOOK2, EDA2R, CRMP1, ZNF337, ZFYVE28, CLDN12, RABL2B, TTC21A, ELMOD3, MST1P2, PLK3, FAM157A, NBR2, RP11-206L10.2, BBS1, RUFY1, PLXNA1, RP11-1212A22.1, D2HGDH, ABCA2, ZFAND5,
CLTCL1, SLC25A37, IL34, GPT, GGCX, ZNF600, TUBGCP6, CLK4, TNK2, SUMF1, DTX3, TBC1D2, CROCCP3, MIB2, MICALL2, CHPF, ZNF841, SCN8A, SLC46A3, ACAD11, SGIP1, PDCD6IP, TMEM80, KLC1, SAMD4B,
CCDC78, KCNS1, GLRB, SLC2A11, ARSG, SYNE4, PLEKHH2, MST1, CCN6, OGT, TP53BP1, RNF215, OSBPL10, FBXO10, NHLRC3, SLC22A15, RP11-958N24.1, TMPRSS9, ZNF160, PLXNA3, SPPL2B, GATAD1, SLC22A14, FHIP1B, ADCK2,
USP40, MANBA, GLI4, DUXAP8, RP11-309L24.4, GCNA, WASH5P, LUM, VGLL4, FAM219B, HSF4, BEST1, STARD5, ZNF23, PLEC, RECQL5, CLCN7, AC024560.3, SERPINE2, SLC49A3, CSAD, NCOA3, MAMDC4, SCART1, SPTBN5,
CBFA2T2, GARIN1A, TMEM127, TMEM129, PROM2, QRICH2, SPEF2, WSB1, DNHD1, PXDC1, MAST2, TMEM67, HFE, LENG8, CLBA1, CROCC, NCSTN, ADAMTS13, AF011889.5, TNFSF18, CLEC18B, MAN1B1, KCNK15, DUXAP9, LAT,
IFT140, NTM, STAG3, PHLDB1, AL589743.1, ANKMY1, GTF2IP12, ZNF83, RNPC3, ZNF224, ARHGEF10L, ZNF415, POLM, FSCN2, ADAM17, LYRM9, ADAM20P1, ICAM2, OSBPL3, RHBDL1, CTIF, ARHGEF5, ZNF493, VDR, AOPEP,
LCNL1, UBE2Q2P1, PCNX2, MMP11, ZNF251, MKNK1, HOXC9, CCNL1, SIL1, GSN, TEP1, PRCD, KHDC4, MRC2, PIGG, RRAGB, ANKRD20A5P, RP11-34P13.15, MXRA8, RRM2B, HPS4, ZNF135, CTD-3092A11.1, DGKQ, NF1P7,
TRIM52, EGLN1P1, ERCC5, INF2, KLHL36, SEC31B, EP400P1, CREG1, SNX19, NPDC1, ALPK1, CCNL2, FBXL8, CATSPERH, SLC16A4, ARHGAP27, AHSA2P, HEMK1, RP13-104F24.1, N4BP2L2, GCC2, LRP10, ZFYVE1, GTPBP2

Transcription factor: ZSCAN18 (zinc finger and SCAN domain containing 18)
